Transcription factor: lin-54 (CRC domain-containing protein;Protein lin-54)
Species: Caenorhabditis elegans
Database: TFLink, small- and large-scale evidence

Targets (2199):
wip-1 hira-1 nhx-8 odr-4 cisd-3.1 nxt-1 rsa-2 top-2 sec-31 rsp-7 cct-1 mob-4 rpl-15 rib-2 rnp-6 pfd-3 fipr-17 syp-5 srpa-68 thoc-5 eif-2Bgamma rps-24 his-72 rpl-32 capg-2
sft-1 src-1 ints-8 irk-3 acl-2 mboa-6 cpr-6 tba-4 snpc-3.4 panl-3 bli-6 chaf-1 kars-1 pole-4 rrp-1 kbp-1 wee-1.3 xrep-4 pfd-5 ztf-28 zipt-1 hil-3 rpb-6 metl-1 kup-1
math-33 tag-267 snpc-1.1 nmt-1 taf-5 vps-25 utx-1 mlh-1 him-19 ttc-7 mesp-1 wah-1 gex-2 vha-18 wapl-1 klp-15 rbg-2 pnn-1 enpl-1 ari-1.4 trr-1 rde-4 hsp-90 sqv-8 Y54G9A.7
mtm-3 fnta-1 rsr-1 tyr-3 haf-1 snf-6 san-1 eif-2Bepsilon gla-3 str-253 memi-1 rack-1 metl-2 gpaa-1 elb-1 nfi-1 puf-7 tost-1 isy-1 nmad-1 mel-28 cap-1 rsl-24D1 ppgn-1 hsp-16.41
rps-6 lsm-4 nuaf-1 cyk-4 ttc-4 larp-5 ceh-93 ska-3 acox-1.6 uri-1 parp-1 prp-19 fbxa-11 pri-2 eif-3.H gsp-2 rab-8 erm-1 jmjc-1 mpz-5 cpsf-4 tsen-34 vha-1 lbp-4 spt-5
cec-3 idh-2 nos-3 par-3 mdh-1 ctf-4 eif-1 cope-1 mrrf-1 smg-8 hrpf-1 cpar-1 rps-15 trpl-2 kin-14 par-2 ztf-18 plp-2 lin-56 lig-1 ima-2 cox-11 nlp-4 sqv-4 him-10
dnj-11 sup-46 fkb-7 sup-35 set-21 metl-17 pqn-70 hsp-16.2 tac-1 slc-25A42 Y74C10AM.1 gcna-1 mrpl-19 vps-20 rheb-1 tftc-5 gcn-2 npp-11 ife-2 sod-1 lpd-9 imb-3 nuo-2 iff-1 hil-4
hinf-1 snf-7 rsp-3 cdc-14 tsn-1 zip-4 hda-1 ucr-2.2 nlp-26 rpt-6 puf-12 baf-1 dph-2 srbc-61 mrps-24 sams-3 fzo-1 tbck-1 hop-1 cls-3 mdt-1.2 yif-1 plrg-1 taf-11.3 taf-10
mat-1 npp-9 elpc-4 chup-1 supr-1 cls-2 clsp-1 orc-5 mcm-2 reps-1 dnj-19 ppm-1.H dnj-10 ccar-1 rsa-1 rer-1 npp-13 lin-9 hpo-18 snpc-3.1 cmd-1 thoc-7 hpo-2 natb-1 npp-16
daf-41 acdh-3 hpr-9 jtr-1 ppm-1.G rps-7 cdk-7 his-1 gbas-1 sol rpb-5 rpl-37A vha-13 gon-14 trap-4 ndx-6 pcaf-1 lpr-1 gst-27 ceclc-5 atad-3 lem-4 smo-1 ddi-1 iff-2
ced-2 lpd-3 mep-1 lip-1 rde-1 idhg-1 cku-80 cpi-2 lsd-1 pro-1 rbm-5 cars-1 pad-2 pgp-6 hmgs-1 rpn-5 rom-5 rad-8 smgl-2 taf-6.2 wrm-1 mppa-1 dld-1 lsy-13 mrps-18B
let-711 pus-1 qars-1 lin-61 rps-29 ing-3 hus-1 mcm-5 erl-1 xnp-1 cki-2 gtsf-1 rbg-1 mrps-16 rnh-2 elp-1 hmgr-1 srh-16 pdhk-2 mrps-17 ced-10 sqv-1 orc-3 tofu-6 pdr-1
zipt-9 rpb-4 suco-1 mex-6 ntl-2.1 alg-2 egg-3 vps-33.1 rnp-8 zer-1 glh-2 ced-5 pri-1 npp-12 pqn-87 ntl-4 rad-51 rnr-2 clh-5 fem-1 akir-1 mogs-1 lin-23 rpn-7 rpb-3
slc-30A9 cdt-2 rgr-1 mus-81 nmat-2 rpl-38 fbxc-19 rpoa-12 apc-2 cox-6B ctf-8 lonp-1 sqv-3 snx-3 fbf-2 smn-1 lst-4 eef-1G dnj-15 smgl-1 arid-1 sna-1 daf-15 unc-85 ubc-12
set-1 scc-1 ucr-2.3 btf-1 glb-14 ergi-3 sucl-2 rom-4 pigm-1 uaf-2 lin-49 aakg-1 dyf-3 cnc-5 rsr-2 npp-21 ooc-3 pqn-51 gei-4 ucr-1 nsun-4 arl-8 cri-3 mrps-18C ugt-12
dog-1 sec-24.1 mel-32 dsb-2 snr-1 tat-3 rpsa-1 nasp-1 bath-5 ekl-1 egl-45 rpb-12 sec-15 tag-353 usp-14 cox-5A cpg-4 cdt-1 hasp-1 cts-1 polq-1 efhd-1 cdk-9 syx-5 stc-1
pgl-3 rpt-2 jhdm-1 calf-1 rpl-35A nhr-154 sart-3 ins-21 abhd-12 daf-10 mans-1 ppm-1.A tsfm-1 lin-15B col-38 rpac-19 atx-2 praf-3 athp-1 lin-53 cec-8 dnj-28 grld-1 cct-6 nstp-4
gpa-9 efl-1 lcmt-1 fdgt-1 nbet-1 rad-54.L lin-38 cox-7C hrpk-1 fbxb-85 tns-1 tcab-1 eif-2Bdelta sop-2 try-3 ept-1 haf-6 cyn-1 rps-9 mrpl-28 pot-1 orai-1 glb-25 sig-7 exos-9
apb-1 rpt-3 nspd-9 dnj-26 znf-598 bath-41 nurf-1 ile-2 lit-1 cgh-1 tasp-1 rgs-5 xpb-1 ins-36 drr-2 sin-3 psf-2 lsm-5 lst-5 set-5 csn-1 erfa-1 crt-1 cfap-36 crld-1
hst-1 tin-9.2 lin-46 icd-2 rbmx-2 nape-1 paqr-1 pqn-27 atg-4.1 dhhc-11 mrpl-9 stl-1 rbx-1 hlh-17 sqd-1 pafo-1 cyn-15 srg-53 cash-1 snu-23 hot-9 rpl-21 ska-1 daao-1 lea-1
eif-1.A dao-5 skn-1 srh-89 tag-280 atl-1 tufm-2 rad-54.L2 nath-10 rpb-7 rbm-12 rde-3 nop-1 snfc-5 trm-1 spas-1 klp-18 pqbp-1.1 hpo-32 umps-1 tag-281 pqn-20 let-92 dnj-14 prmt-9
exos-3 ech-5 vrp-1 gras-1 gck-1 clec-87 clec-164 xbp-1 rpn-9 cyp-33C2 pygl-1 rha-2 mog-3 lem-2 xpa-1 cdgs-1 plp-1 eif-3.G zhit-3 pph-4.1 str-225 nceh-1 set-9 micu-1 eef-1B.1
cpf-1 fbxa-153 pals-16 cacn-1 rsp-2 emb-5 hpo-12 cpf-2 snr-4 ucr-2.1 cdc-48.2 cnep-1 cox-6A cpz-1 smg-5 mrp-5 acs-13 mrps-28 tbx-8 aex-5 arx-5 acin-1 unc-45 cyp-31A5 exos-8
ssup-72 gkow-1 cisd-3.2 atg-9 trap-1 fipp-1 metl-6 dad-1 mask-1 rab-3 erh-1 tofu-1 agl-1 ubr-4 cox-5B cul-5 prp-21 vrk-1 snap-1 mics-1 uvs-1 dus-2 csc-1 hmg-12 tag-342
brc-1 attf-5 mak-2 ints-11 rpt-4 fbxc-23 zip-2 lir-2 rpl-12 fbxa-218 rbx-2 btb-9 dxbp-1 brp-1 taf-12 sid-1 str-12 cas-1 taf-6.1 atp-4 phf-10 prp-8 uba-2 spr-1 tkt-1
mog-4 perm-5 eri-6 hsr-9 folt-1 zyg-8 ddx-17 rab-1 npp-6 npp-24 algn-5 cyb-3 mrps-25 egg-1 lpd-6 fbxa-184 acl-6 fog-1 cnc-1 apc-11 rsp-1 app-1 cyn-8 nemp-1 rpa-1
gcy-8 aps-1 rpl-30 nduf-7 mdt-22 let-716 attf-6 rsp-6 ketn-1 rpl-7A rpa-2 hpo-29 ero-1 nhr-80 arp-11 glit-1 clic-1 cup-15 pmp-3 kbrl-1 suds-3 elpc-2 utp-20 tmed-10 lron-10
mys-4 elo-1 mrpl-44 cdc-73 dlst-1 epc-1 xol-1 seip-1 rpn-6.2 him-14 fil-1 smc-5 sor-3 cJTB-like ulp-2 trap-3 hrpr-1 patr-1 cdk-1 set-23 dpy-30 sel-5 inf-1 bre-4 szy-4
spat-1 prmt-1 alg-5 mnat-1 lin-35 ima-1 rpl-10L unc-50 rpl-34 tag-77 bris-1 erd-2.2 rrf-2 hecw-1 lin-13 tyms-1 morc-1 mei-2 tag-52 nfyc-1 egl-30 ift-43 calu-2 sws-1 mog-5
ret-1 sgo-1 cyp-31A3 ddx-15 ubxn-3 frm-1 lsm-1 rbbp-5 vha-16 tir-1 atg-16.2 srt-19 prp-6 cct-8 pole-1 pdi-6 cdk-5 polk-1 crh-1 ivns-1 pptr-1 cebp-2 arx-6 sec-61.A ifg-1
uso-1 misc-1 ech-4 ucp-4 perm-1 ave-1 wdr-5.1 nspc-17 cyk-3 prom-1 msh-5 tbc-9 tiar-2 eri-6/7 marb-1 dnsn-1 atm-1 rpl-41.2 exo-3 rfc-4 rpl-26 rpl-24 hut-1 hrpu-2 hmg-1.2
ceh-76 pfs-2 cdk-12 dohh-1 let-504 clp-9 mrpl-20 ftt-2 dnj-29 mzt-1 fbxa-42 rpl-18 tufm-1 rbm-7 hpo-40 pid-5 pqn-41 fem-3 urm-1 tag-266 ckb-4 lig-4 rps-26 tads-1 lep-2
gpr-1 ubql-1 vps-60 sms-1 ent-2 pash-1 sas-4 piga-1 swsn-3 phf-14 eif-2gamma evl-14 rei-1 slc-30A5 rbm-28 ints-9 ntl-11 mpst-1 fbxc-39 skih-2 sqv-2 dsb-1 npp-10 spk-1 eif-6
mrpl-12 eif-3.D fbxa-26 gln-6 cup-5 atg-16.1 bir-2 tub-2 cest-5.1 spt-16 copg-1 sdc-1 dcaf-1 hrpf-2 adah-1 lpd-7 pqn-83 efr-3 nyn-1 imp-2 mrpl-23 lin-3 nars-1 mis-12 aco-2
pbrm-1 fau-1 emc-2 nra-1 ppfr-1 simr-1 puf-9 vig-1 atg-18 mct-6 wve-1 nas-36 stt-3 sars-2 ufd-3 riok-2 ddb-1 cpt-2 timm-23 fan-1 hpo-8 dpm-3 hip-1 eri-12 acdh-13
sur-2 mrg-1 nrd-1 mif-3 mdf-2 dlat-2 lmtr-3 pab-1 uba-1 pals-27 pas-6 mif-1 edc-4 Y73E7A.6 hcp-1 tftc-1 anat-1 klc-1 manf-1 rsd-3 spe-41 ubc-20 rpb-11 rpl-22 daf-2
zwl-1 dvc-1 rpn-6.1 coa-5 mes-6 sel-1 zyg-1 wrb-1 vang-1 upp-1 sup-1 dpl-1 set-26 duo-1 dnj-23 cit-1.2 icln-1 fbxa-145 ufd-2 fbxb-88 sdc-2 mrpl-1 bub-1 ubxn-1 vps-26
knl-3 tag-30 chaf-2 pstk-1 rga-8 bcl-7 sod-2 cmt-1 ruvb-2 mix-1 cup-2 asg-2 unc-69 mrs-2 teg-4 gmn-1 rpl-7 ncap-1 srh-2 gfi-3 nduf-2.2 cpn-3 ubh-4 rmh-1 rpn-3
dis-3 dnc-1 sqv-6 eef-1B.2 atp-1 usip-1 tbc-3 rpi-2 dnj-12 tre-1 pop-1 gyg-2 maa-1 epg-4 eor-2 znf-207 nyn-2 set-17 fib-1 imb-1 figl-1 rps-21 immt-1 pdp-1 pck-2
algn-6 lin-44 nhx-5 let-754 plk-1 cct-2 pos-1 cah-1 haf-3 clec-53 npp-23 eif-3.C gpa-1 fbxc-33 madf-11 suf-1 nap-1 sre-18 com-1 snu-66 hpo-35 mrpl-35 gst-43 mom-1 pbs-2
rps-25 pbs-1 zen-4 pas-4 tpp-2 ubc-19 mrpl-37 tag-72 wrt-3 fars-3 rps-10 enu-3.2 sys-1 rpn-1 pas-5 obr-4 ins-39 pqn-21 psf-1 mcm-6 cfim-2 rpl-8 pigu-1 abcf-2 rpac-40
str-48 fbxa-3 sdha-1 gpap-1 pola-1 daz-1 gsr-1 symk-1 ttb-1 cox-10 acl-1 tbcb-1 gfl-1 wdr-46 stip-1 arf-6 sgt-1 hyl-1 mig-5 rme-8 zyg-9 sdc-3 nubp-1 lgg-3 enu-3.1
coh-4 sftb-2 kel-3 mys-1 ect-2 nol-58 ssl-1 gln-5 fahd-1 rde-8 ify-1 let-418 tin-13 his-3 isw-1 ceh-39 egg-2 ari-1.1 did-2 syp-6 gei-14 srh-170 cra-1 set-16 cdc-48.1
mcrs-1 tmem-107 eat-2 mage-1 sas-7 fubl-1 prp-31 gap-3 chmp-7 szy-20 men-1 ints-2 mai-2 ccf-1 gcp-2.1 rplp-0 bra-2 nit-1 ptr-11 sas-6 dhhc-4 ubxn-2 npp-3 prcc-1 rfp-1
nasp-2 knl-1 sdz-1 pqn-53 tba-2 nsf-1 sop-3 fbxa-166 egl-17 ile-1 ceh-38 gpd-1 unc-16 rfc-2 spdl-1 adal-1 ctns-1 ceh-83 rpl-14 dhs-1 mrpl-45 bag-1 bec-1 ehs-1 vha-19
islo-1 npp-20 mrpl-36 nol-14 zhp-2 gpd-4 gsy-1 ung-1 rpl-23 arx-2 xrn-2 sar-1 mec-6 mus-101 ppfr-2 fbxa-128 cdk-2 sre-23 mut-16 pisy-1 emb-27 nhr-101 hcp-6 spr-2 mdt-26
vps-28 ife-5 pvf-1 rbm-42 mtch-1 glo-4 toca-2 asb-2 hgap-2 pir-1 aqp-12 bath-43 eif-3.J ubq-2 eor-1 zig-11 dnc-2 cyn-11 rpn-11 rrf-3 tmed-1 ccm-3 aka-1 mdt-8 nhr-78
flap-1 pbs-3 fzy-1 coa-3 scyl-1 glna-1 cep-1 cel-1 vab-10 hrpu-1 bet-1 pen-2 eef-2 mans-4 syp-3 fars-1 gcn-1 nep-16 mrps-21 rnf-121 nhr-47 adk-1 pqn-80 mrps-15 npp-19
snpn-1 gon-4 lev-9 lem-3 htz-1 dnj-13 anmt-1 rpl-11.2 fbxa-67 act-2 abcf-1 cit-1.1 ribo-1 eif-3.I phm-2 pas-7 dyf-1 orc-1 lin-25 bath-38 tomm-40 ostb-1 cpsf-2 agxt-1 impt-1
rps-15A bath-36 dcn-1 ccch-3 set-3 rps-27 frpr-14 cdd-2 ran-1 rps-17 cav-2 tsp-19 npp-8 pqn-59 grp-1 ran-5 sur-7 spcs-1 abi-1 ints-1 ztf-17 trpp-10 fbxc-54 eri-5 cpb-1
srr-10 haf-4 nkcc-1 snt-2 srx-93 pars-1 hda-6 rpl-3 glr-6 col-8 disl-2 dkf-2 capg-1 nra-2 mex-1 ints-6 pph-4.2 dut-1 spe-39 tim-1 eftu-2 pelo-1 czw-1 rtfo-1 pals-22
brd-1 tos-1 exos-4.1 rab-5 cogc-4 bckd-1A gad-1 srd-4 tfg-1 cpsf-1 cic-1 nol-56 spo-11 exos-2 atp-5 spd-1 pdhb-1 chs-1 swsn-1 rnf-1 tbc-14 rbm-3.2 apa-2 lex-1 fbxa-66
pas-3 ldp-1 cogc-6 iffb-1 ced-7 syp-4 icd-1 mtr-4 chat-1 nol-10 mrps-35 mtm-9 mek-5 mrps-6 bmk-1 epg-6 epg-5 trpp-6 rpoa-1 nhr-255 map-1 fbxa-24 rab-11.1 fbxa-90 rps-19
mag-1 cccp-1 vps-51 chd-1 eef-1A.1 nhr-85 mca-3 spd-5 rocf-1 krr-1 rcq-5 attf-2 pfd-6 vps-15 spe-48 mrpl-40 dhs-8 lst-6 sdhd-1 gob-1 sftd-3 math-1 klp-7 dnj-27 old-1
phb-1 kin-4 pigb-1 dhs-11 immp-1 twk-5 memi-2 cuc-1 dnj-22 gsa-1 gly-9 fmo-5 pot-3 bud-31 teg-1 wdr-5.3 uggt-1 erfa-3 nono-1 mex-3 mop-25.3 nstp-6 tag-196 mrck-1 rbm-39
exoc-8 rbm-3.1 toe-1 atf-4 phb-2 vdac-1 algn-10 ceh-89 mdt-19 hsd-2 rpn-12 swsn-4 let-858 car-1 rbm-25 hcf-1 aars-2 air-2 tmed-3 gst-30 set-2 swsn-9 toe-2 mrpl-39 mut-7
trap-2 txbp-3 oxi-1 syf-2 ubxn-6 nhr-184 vps-37 ceh-99 gdh-1 srpa-72 nola-3 cct-3 rpl-36 dnc-3 kle-2 rps-5 dnj-30 tram-1 skr-18 rab-30 dhs-3 lron-12 ubc-18 mel-46 cyn-10
tmbi-4 iars-1 sri-5 ppm-2 rpl-36A klp-16 ivph-3 hsp-110 cyn-3 ceh-62 fbxb-58 gpr-2 cey-2 ril-2 gld-3 smc-3 mekk-3 smc-4 ulp-5 swp-1 twk-30 taf-3 pabp-2 ife-3 btbd-10
ctr-9 aqp-10 ima-3 nrde-2 fli-1 rpl-13 rps-23 cor-1 oac-36 wwp-1 tiar-1 sec-16A.1 nstp-5 mtx-1 coh-3 ccdc-47 mre-11 jmjd-1.2 gmps-1 sec-5 nol-6 fbxc-14 snrp-27 wdr-48 rpn-8
sel-9 tap-1 ears-2 cbp-1 nep-18 pqn-88 pgk-1 smg-1 rpl-9 mev-1 pcf-11 attf-3 copa-1 ral-1 cct-5 clp-2 daf-18 cyl-1 npr-30 mppe-1 hsp-12.3 cgt-3 mans-3 eri-7 meg-3
snr-7 ndk-1 sds-22 trxr-1 kin-3 asg-1 dscc-1 nprt-1 hex-3 ego-2 clpp-1 dars-1 mdh-2 tlf-1 rpb-2 algn-13 orc-4 cul-3 hsp-1 his-2 mboa-7 aps-3 hmg-4 hmg-6 ccnk-1
lsm-7 col-72 aip-1 vha-9 cec-4 hpr-17 kbp-5 klp-12 unc-112 pbs-7 tcer-1 hst-6 strm-1 xpo-1 rps-2 phip-1 nst-1 sld-2 rfc-1 tin-9.1 gpa-16 nep-26 cct-4 paqr-2 ncbp-2
pid-3 piit-1 sir-2.1 mrps-23 emc-6 lin-7 clec-104 ttll-4 snpc-1.2 mrpl-16 rps-3 unc-93 ubc-21 rpl-28 wht-3 epg-8 clec-75 sam-4 npp-15 magu-1 cpb-3 ubr-5 rfl-1 rpl-39 bub-3
spat-2 npp-25 aman-2 emb-4 snr-3 tofu-2 FKBP-2 clec-71 mars-1 endu-1 aagr-3 wdr-20 hil-2 rbc-2 dagl-2 rpb-8 ppm-1.D hsp-4 imb-2 lsy-12 ubl-5 mrpl-49 mppb-1 mrps-10 mcm-3
aly-2 lin-54 vps-24 emr-1 mrps-34 cdc-7 taap-1 rab-7 spg-7 zipt-7.2 inx-22 sym-3 cpg-8 gcy-33 cerk-1 pes-5 dpf-3 kvs-3 ift-139 pak-2 sec-12 rpia-1 vnut-1 skr-16 abhd-11.2
sas-5 tomm-20 syf-1 such-1 oef-1 mrps-18A mbf-1 ppk-3 madf-8 natc-1 cox-14 rbd-1 smu-1 cyc-1 ncx-6 tag-123 sco-1 gut-2 srv-21 bbs-9 cav-1 rec-1 rpl-18A wdr-60 col-71
cpna-3 cey-3 bmy-1 lin-36 ceh-92 blos-4 rps-8 dcap-2 lin-5 ubc-6 dnc-4 arle-14 prx-19 saps-1 smr-1 usp-39 gck-2 dbt-1 xpo-2 dpy-26 prp-17 noca-1 cox-6C xnd-1 ada-2
fust-1 let-630 ric-8 chst-1 nhr-65 allo-1 daf-31 txdc-9 fcd-2 his-48 vha-14 rsp-5 mrpl-2 tipn-1 tdc-1 fbf-1 ril-1 unc-73 pcn-1 mcd-1 sup-36 akap-17A cus-2 dlc-1 chd-3
rtcb-1 eif-3.B glp-4 skr-17 adpr-1 hars-1 sip-1 cyc-2.1 fce-2 vha-8 sec-61.B eif-2beta atg-3 his-73 cept-2 pas-1 eea-1 col-101 slc-25A32 rpt-5 ace-4 rpt-1 sym-4 ippk-1 gly-7
ceh-100 cul-4 pch-2 snr-6 act-3 pinn-1 pptr-2 kgb-1 srx-31 usp-46 atg9 bath-25 ric-19 col-45 dnj-9 ubc-7 arp-1 rpl-31 alh-9 apg-1 dhod-1 rps-14 dna-2 dnj-20 mdt-6
ama-1 amx-3 cec-5 ostf-4 ets-6 set-4 lbp-6 msh-2 hach-1 aly-3 ned-8 rad-50 tdp-1 rpl-23A.2 ekl-4 pgam-5 agt-2 cnb-1 abhd-14 mib-1 aspm-1 vps-2 mrpl-47 rde-10 lnp-1
cyb-1 vps-39 nuo-1 cdc-25.2 gna-1 tbg-1 abcf-3 hgap-1 col-2 eas-1 denn-4 agef-1 sel-10 rps-12 eif-2Bbeta acs-19 pig-1 dhhc-7 gei-6 aqp-9 cyk-7 pde-2 tam-1 klp-19 mtpn-1
zipt-11 swsn-2.2 copz-1 ufc-1 nuo-3 cdk-11.2 rpl-17 mrpl-15 col-63 abtm-1 swsn-6 fbxa-39 ztf-3 unc-103 rps-4 nhl-2 tgn-38 cdkr-3 rbg-3 viln-1 trcs-1 btb-4 C51G7.4 mccc-1 eaf-1
gen-1 pie-1 phf-15 itsn-1 rbpl-1 dhc-1 mcm-7 cye-1 mig-22 ints-5 try-5 nrde-4 ire-1 ahcy-1 mes-2 pfd-1 ran-4 hxk-3 drp-1 fbxa-141 lpd-2 nifk-1 mdf-1 maph-1.3 rrsr-1
pde-12 arx-3 rsp-8 sti-1 larp-1 rft-2 dcr-1 hpo-9 adr-1 cdc-37 mafr-1 gly-13 psf-3 dpff-1 tbb-1 golg-2 ggtb-1 gcsh-2 pars-2 strl-1 abce-1 elpc-1 sftb-1 rod-1 icp-1
fkb-6 pro-2 hsp-3 mff-2 hrpl-1 cup-14 ddp-1 ttc-37 mrt-2 tag-340 vps-35 rpl-6 atln-1 ints-4 dhs-13 nhr-142 mrpl-11 ubc-22 rps-20 ehbp-1 fld-1 nud-1 romo-1 set-29 skpt-1
rmh-2 cyb-2.2 evl-18 thoc-3 sut-1 csa-1 hxk-2 ash-2 rnr-1 dsh-2 spd-2 mes-4 pqn-71 rpl-4 emb-1 ant-1.1 best-13 rab-18 ufd-1 ador-1 chk-1 nxf-1 rpn-13 hst-2 smc-6
ufbp-1 rae-1 dnj-1 vars-1 dot-1.1 ethe-1 prpf-4 sec-61.G tol-1 hyls-1 scc-3 sly-1 gcy-28 memb-2 drap-1 scc-2 exoc-7 drh-3 pcmd-1 rpl-10a nsun-1 unc-59 usp-5 mrps-9 rde-12
nduf-6 tbcd-1 istr-1 rnp-2 mam-2 taf-4 wht-7 mau-2 ani-3 chn-1 mut-15 polh-1 zipt-2.4 gtbp-1 rga-3 sta rpl-19 hsp-6 mlcd-1 tag-322 pdxk-1 cfim-1 snx-13 ruvb-1 cey-4
zhit-1 snb-1 hsp-60 smg-2 ilkp-1 npp-2 metr-1 clu-1 fbxa-43 npp-22 farl-11 rde-2 cpg-2 ipla-6 nhr-66 cyn-4 cap-2 kbp-3 clp-8 serp-1.1 rpoa-2 pcyt-2.1 puf-6 ipla-1 git-1
csn-2 hint-3 rpl-5 acs-1 ech-2 snr-5 ran-3 tofu-7 hcp-4 vha-10 cwc-15 nduf-9 clec-140 dli-1 gex-3 snr-2 cnk-1 eif-2A hum-2 him-6 mbtr-1 sek-6 act-4 hat-1 plpp-1.1
bca-2 tra-1 lmtr-5 sre-40 toc-1 selt-1.1 cdl-1 rps-27A mrps-7 mlc-5 fbxa-137 chch-3 idh-1 epg-7 rps-28 nhr-48 rpc-1 fntb-1 ugt-64 pges-2 sec-3 eif-3.E swd-2.2 usp-3 mdt-18
isp-1 hcp-3 snpc-4 mksr-2 rpl-29 cids-2 fbxa-197 his-4 act-1 npp-18 atp-2 cyn-7 fkb-2 angl-1 dhs-2 alh-1 dcap-1 fncm-1 uba-5 let-391 pif-1 nog-1 mbd-2 ahsa-1 prdh-1
copd-1 sacm-1L clec-196 ent-1 tbc-20 nstp-10 oga-1 trpp-5 npp-5 brc-2 mrpl-55 maea-1 cyp-25A4 dlat-1 sep-1 cox-4 ragc-1 miro-1 ymel-1 par-1 kbp-4 air-1 bbs-1 vps-4 ani-1
bath-42 SRP54 cdk-8 uev-1 cdc-6 vps-32.1 wdfy-2 ssb-1 ints-3 him-1 spcs-2 frl-1 lin-12 ptp-1 nsun-5 srg-36 mcm-4 eri-3 mtss-1 arx-7 bir-1 egg-4 rps-11 rpn-2 lsm-3
bre-5 wago-4 str-90 ddx-23 rps-18 C51G7.5 oxy-5 syp-1 unc-61 mei-1 perm-3 ncbp-1 timm-17B.1 chin-1 sdhb-1 kin-10 gpa-17 hel-1 nefr-1 aipl-1 mxl-2 lsy-2 cyn-12 sna-2 gars-1
cct-7 rpl-35 unc-116 slrp-1 rcor-1 ztf-7 ftn-1 rad-23 spn-4 pqn-68 rga-4 atp-3 egg-5 hrpa-1 tat-4 npp-1 smu-2 crh-2 eel-1 his-74 dnj-7 cogc-8 hcp-2 ubc-3 mig-32
cul-1 ubc-9 trm-2A otub-1 aakb-2 pdi-3 crn-1 gss-1 abu-13 vps-50 cogc-2 npp-14 sptf-3 jmjd-4 sdz-35 egrh-2 F45E12.5 frg-1 mif-4 mcm-10 haf-2 par-5 ndc-80 hmg-11
